decreased protein localization to CENP-A containing chromatin during mitosis
Schizosaccharomyces pombe, PomBase single-locus phenotype annotations

A cell phenotype observed during mitotic M phase in which the localization of a protein to CENP-A containing chromatin is decreased.

Identifier: FYPO:0008014
Synonyms: decreased protein localisation to CENP-A containing chromatin during mitosis; decreased protein localization to centromeric core region chromatin during mitosis
Parent terms: is a decreased protein localization to CENP-A containing chromatin

Genes whose perturbation gives this phenotype (2):
- mis15 (kinetochore protein Mis15): mis15-68 (amino_acid_mutation, Not assayed or wild type, microscopy) PMID:35970865
- mis6 (centromere connector protein mis6): mis6-302 (amino_acid_mutation, Knockdown, microscopy) PMID:35970865
